# Jmjd1c (jumonji domain containing 1C)

Organism: Mus musculus
Source: TransmiR v3, literature

Activated microRNAs (5):
- mmu-mir-302c: PMID 22100412
- mmu-mir-367: PMID 22100412
- mmu-mir-302b: PMID 22100412
- mmu-mir-302d: PMID 22100412
- mmu-mir-302a: PMID 22100412
